Disease: Klippel-Feil syndrome 1
Species: Xenopus laevis
Database: Alliance of Genome Resources disease annotations
Description: A Klippel-Feil syndrome that has material basis in heterozygous mutation in the GDF6 gene on chromosome 8q22.
Identifier: DOID:0080589
Synonyms: KFS1; Klippel-Feil syndrome 1, autosomal dominant; Klippel-Feil syndrome 1, dominant type
Parent terms: is a autosomal dominant disease; is a Klippel-Feil syndrome
Evidence codes: IEA electronic annotation

Associated genes (2):
- gdf6.S (growth differentiation factor 6 S homeolog): implicated via orthology, IEA based on GDF6 (Hsa)
- gdf6.L (growth differentiation factor 6 L homeolog): implicated via orthology, IEA based on GDF6 (Hsa)
